Organism: Homo sapiens
Source: Human Phenotype Ontology gene annotations

Genes with this phenotype in their diseases (5):
- IRF6 (interferon regulatory factor 6): Cleft lip and alveolus (ORPHA:141291, frequent)
- MECP2 (methyl-CpG binding protein 2): autistic disorder (OMIM:300496)
- MSX1 (msh homeobox 1): Cleft lip and alveolus (ORPHA:141291, frequent)
- NECTIN1 (nectin cell adhesion molecule 1): Cleft lip and alveolus (ORPHA:141291, frequent)
- TP63 (tumor protein p63): Cleft lip and alveolus (ORPHA:141291, frequent)

Further genes annotated to more specific terms (31):
PLA2G6, CP, CACNA1A, TTR, PDE2A, DNM2, GABRG2, KCNQ2, PMP22, ATP1A2, GATAD2B, PANK2, PNKD, CREBBP, SCN1A, PCDH19, LRIG2, SCN9A, ATXN8OS, PLPBP, KCNQ3, MTMR14, GLI3, PRRT2, EP300,
SCN1B, SCN2A, ATXN8, GABRA1, PNPT1, ALDH7A1

Phenotype: Disturbance of facial expression
An abnormality of the gestures or movements executed with the facial muscles with which emotions such as fear, joy, sadness, surprise, and disgust can be expressed.
Identifier: HP:0005324
Parent terms: is a Abnormal facial expression
Child terms with annotated genes: Facial grimacing (13); Sleepy facial expression (3); Facial tics (15)
